Organism: Homo sapiens
Source: ChEA3, Enrichr query co-occurrence library
Content: the 300 genes that most often appear with the factor in gene lists submitted for enrichment analysis

Co-occurring genes (297):
ZNF43, ZNF91, ZNF675, ZNF85, ZNF493, ZNF107, AURKB, ZNF429, ZNF680, ZNF431, ZNF714, ZNF708, ZNF681, EGR1, ZNF738, ZNF253, ZNF430, ZNF254, ZNF93, NCOA3, ZNF92, ZNF273, ZNF486, ZNF737, LRIG1,
LCOR, ZNF141, KIF11, FANCA, ATAD5, KIF20B, ZNF678, CCNE2, ZNF138, MKI67, LMNB1, EFNA2, ZNF626, ASPM, TMPO, ZNF117, GINS1, ZNF682, SERPINB8, ZNF506, KNTC1, CENPF, ZNF257, ZNF519, E2F8,
CLSPN, MYB, MCM10, POLR1B, ZNF90, CDC6, COLEC11, FAM111B, CHEK2, TTK, CHAF1A, HHAT, PXDN, MYBL2, SGO2, ESCO2, PTP4A3, XRCC2, BLM, SMIM29, KNL1, FEM1C, ZNF28, VAV3, SYTL2,
MSH2, HELLS, BRCA2, MRPL36, ZNF320, ZNF566, NUF2, KIF15, SKA3, PDPK1, EXO1, MAD2L1, ATAD2, CDC25A, TICRR, DTL, FOS, WDHD1, PCLAF, ARHGAP42, KIF14, TET1, PLK4, PIGU, CPA4,
CCNA2, CENPE, HOOK2, ZNF492, BARD1, FZD9, GNPDA1, CPAP, ZNF440, DDR2, CHD7, RTKN2, ZGRF1, ARHGAP11A, USP1, CDC7, POPDC1, DEPDC1B, ZNF417, ZNF850, ESPL1, ZNF468, TP53INP1, SLC25A15, ZNF711,
TOP2A, DLGAP5, CDCA2, NDC80, ZNF701, ARRDC4, ZNF260, SATB1, CIP2A, ANLN, HJURP, RGS2, ZIK1, SHCBP1, CENPQ, ZNF367, UBE2T, CHD6, DNA2, G2E3, CENPK, ZNF507, ZNF83, NUSAP1, SLC7A11,
BHLHE40, IFIT1, DDIAS, HNRNPU, HMGB2, ASF1B, ORC6, ZWINT, NREP, N4BP2, ZNF595, CKAP2L, TPX2, ANP32E, MELTF, POLR1G, ARID5B, SP4, IL1RAP, ZNF480, ZNF528, ZNF264, SMC4, TIA1, CENPU,
CCNB2, AKAP12, POLE2, RESF1, SERPINB9, IQGAP2, KIF2C, CDCA5, ZNF124, ZNF845, FANCI, MYO5C, BRCA1, RRM2, FOXM1, MIS18BP1, ZNF160, ZNF350, ZNF136, ALMS1, DLEC1, SPDL1, LBR, MCM3, TXNIP,
SMC2, RMI1, ARRDC3, CELSR1, CDT1, AURKA, RAD51AP1, TOPBP1, PBK, SKA1, MIS18A, ZNF302, MCM8, BUB1B, CKAP2, PCDHB16, SESN3, TMEM97, ZNF608, MCM6, USP37, CTDSPL2, RFC3, PRC1, PDE4D,
MMS22L, CCN2, INSL6, OIP5, BUB1, PHIP, PRIM1, MAP2K6, SENP7, DIAPH3, ZNF300, LRRCC1, E2F5, HAUS6, STIL, MTF2, HMGB1, PDE3B, DSCC1, POLK, ZNF614, QSER1, PLK1, INSR, ABCB1,
ZNF670, ZNF649, DEPDC1, MELK, CEP135, INSIG1, NCAPG, FGFR1, GEN1, MAP3K1, SGO1, ZNF267, E2F2, GINS2, CYP21A2, THBS1, MCUB, SLC7A5, UBASH3B, HMMR, ZNF700, ZMYM1, ID3, CENPA, FANCD2,
NFE2L3, FAM169A, CEMIP2, PARPBP, IFI44L, SLFN13, CEP152, SASS6, NRP1, CDK1, ZNF331, ZMYM2, MCM7, TCF12, FBXO5, SPAG5, ZNF695, ZNF208, IFIT5, TMT1A, SLC39A10, PAG1

Transcription factor: ZNF100 (zinc finger protein 100)
